Organism: Drosophila melanogaster
Source: Alliance of Genome Resources disease annotations
Evidence codes: IEA electronic annotation

Associated genes (4):
- CG8197 (uncharacterized protein): implicated via orthology, IEA based on NLRP3 (Hsa)
- Octbeta2R (Octopamine beta2 receptor): implicated via orthology, IEA based on ADRB2 (Hsa)
- Octbeta3R (Octopamine beta3 receptor): implicated via orthology, IEA based on ADRB2 (Hsa)
- Sod2 (Superoxide dismutase 2 (Mn)): marker via orthology, IEA based on SOD2 (Hsa)

Further genes annotated to more specific terms (2):
- Cirl (Calcium-independent receptor for alpha-latrotoxin)
- sl (small wing)

Disease: urticaria
A skin disease characterized by skin rash notable for pale red, raised and itchy bumps, located in the upper dermis.
Identifier: DOID:1555
Synonyms: Hives; urticarias
Parent terms: is a Immediate Hypersensitivity; is a vascular skin disease
Child terms with annotated genes: Muckle-Wells syndrome (1); physical urticaria (1); familial cold autoinflammatory syndrome (2); familial cold autoinflammatory syndrome 3 (1)
